Phenotype: Acne
Organism: Homo sapiens
Source: Human Phenotype Ontology gene annotations
A skin condition in which there is an increase in sebum secretion by the pilosebaceous apparatus associated with open comedones (blackheads), closed comedones (whiteheads), and pustular nodules (papules, pustules, and cysts).
Identifier: HP:0001061
Parent terms: is a Inflammatory abnormality of the skin
Child terms with annotated genes: Cystic acne (2); Comedonal acne (1); Acne inversa (13)

Genes with this phenotype in their diseases (58):
- IL12A (interleukin 12A): Behçet disease (ORPHA:117, frequent)
- JMJD1C (jumonji domain containing 1C): 22q11.2 deletion syndrome (ORPHA:567, frequent)
- IL10 (interleukin 10): Behçet disease (ORPHA:117, frequent)
- CDH23 (cadherin related 23): Cushing disease (ORPHA:96253, frequent)
- IL12A-AS1 (IL12A antisense RNA 1): Behçet disease (ORPHA:117, frequent)
- PRKACA (protein kinase cAMP-activated catalytic subunit alpha): pigmented nodular adrenocortical disease, primary, 4 (OMIM:615830)
- RREB1 (ras responsive element binding protein 1): 22q11.2 deletion syndrome (ORPHA:567, frequent)
- STAT4 (signal transducer and activator of transcription 4): Behçet disease (ORPHA:117, frequent)
- XYLT1 (xylosyltransferase 1): XYLT1-CDG (ORPHA:370930, frequent)
- USP48 (ubiquitin specific peptidase 48): Cushing disease (ORPHA:96253, frequent)
- IFNGR1 (interferon gamma receptor 1): Behçet disease (ORPHA:117, frequent)
- H6PD (hexose-6-phosphate dehydrogenase/glucose 1-dehydrogenase): cortisone reductase deficiency 1 (OMIM:604931, 1/4)
- LPIN2 (lipin 2): Majeed syndrome (ORPHA:77297, frequent)
- TBX1 (T-box transcription factor 1): 22q11.2 deletion syndrome (ORPHA:567, frequent); DiGeorge syndrome (OMIM:188400, 18/78)
- UBAC2 (UBA domain containing 2): Behçet disease (ORPHA:117, frequent)
- IL23R (interleukin 23 receptor): Behçet disease (ORPHA:117, frequent)
- C4A (complement C4A (Chido/Rodgers blood group)): Behçet disease (ORPHA:117, frequent)
- KLRC4 (killer cell lectin like receptor C4): Behçet disease (ORPHA:117, frequent)
- HIRA (histone cell cycle regulator): 22q11.2 deletion syndrome (ORPHA:567, frequent)
- UFD1 (ubiquitin recognition factor in ER associated degradation 1): 22q11.2 deletion syndrome (ORPHA:567, frequent)
- CCR1 (C-C motif chemokine receptor 1): Behçet disease (ORPHA:117, frequent)
- AR (androgen receptor): Complete androgen insensitivity syndrome (ORPHA:99429, very rare)
- ARVCF (ARVCF delta catenin family member): 22q11.2 deletion syndrome (ORPHA:567, frequent)
- MEIS2 (Meis homeobox 2): Cleft palate-congenital heart defect-intellectual disability syndrome due to 15q14 microdeletion (ORPHA:261190, occasional)
- NR3C1 (nuclear receptor subfamily 3 group C member 1): Cushing disease (ORPHA:96253, frequent); Generalized glucocorticoid resistance syndrome (ORPHA:786, frequent)
- HPGD (15-hydroxyprostaglandin dehydrogenase): Pachydermoperiostosis (ORPHA:2796, frequent)
- PAPSS2 (3'-phosphoadenosine 5'-phosphosulfate synthase 2): spondyloepimetaphyseal dysplasia, PAPSS2 type (OMIM:612847)
- WNT4 (Wnt family member 4): Müllerian aplasia and hyperandrogenism (ORPHA:247768, very frequent); mullerian aplasia and hyperandrogenism (OMIM:158330, 1/1)
- USP8 (ubiquitin specific peptidase 8): Cushing disease (ORPHA:96253, frequent)
- GNAS (GNAS complex locus): Cushing syndrome due to bilateral macronodular adrenocortical disease (ORPHA:189427, occasional)
- SLCO2A1 (solute carrier organic anion transporter family member 2A1): hypertrophic osteoarthropathy, primary, autosomal recessive, 2 (OMIM:614441, 5/7); hypertrophic osteoarthropathy, primary, autosomal dominant (OMIM:167100, 2/2); Pachydermoperiostosis (ORPHA:2796, frequent)
- BRAF (B-Raf proto-oncogene, serine/threonine kinase): Cushing disease (ORPHA:96253, frequent)
- ARMC5 (armadillo repeat containing 5): Cushing syndrome due to bilateral macronodular adrenocortical disease (ORPHA:189427, occasional)
- AGA (aspartylglucosaminidase): aspartylglucosaminuria (OMIM:208400)
- GP1BB (glycoprotein Ib platelet subunit beta): 22q11.2 deletion syndrome (ORPHA:567, frequent)
- KDM1A (lysine demethylase 1A): Cushing syndrome due to bilateral macronodular adrenocortical disease (ORPHA:189427, occasional)
- SH3PXD2B (SH3 and PX domains 2B): Frank-Ter Haar syndrome (ORPHA:137834, very frequent); Frank-Ter Haar syndrome (OMIM:249420)
- TLR4 (toll like receptor 4): Behçet disease (ORPHA:117, frequent)
- HLA-B (major histocompatibility complex, class I, B): Behçet disease (ORPHA:117, frequent)
- COMT (catechol-O-methyltransferase): 22q11.2 deletion syndrome (ORPHA:567, frequent)
- LRRC7 (leucine rich repeat containing 7): autosomal dominant intellectual developmental disorder 77 (OMIM:621415, 1/1)
- SEC24C (SEC24 homolog C, COPII component): 22q11.2 deletion syndrome (ORPHA:567, frequent)
- PSTPIP1 (proline-serine-threonine phosphatase interacting protein 1): pyogenic arthritis-pyoderma gangrenosum-acne syndrome (OMIM:604416, 11/11); PAPA syndrome (ORPHA:69126, very frequent)
- CYP11B1 (cytochrome P450 family 11 subfamily B member 1): Congenital adrenal hyperplasia due to 11-beta-hydroxylase deficiency (ORPHA:90795, frequent)
- LHCGR (luteinizing hormone/choriogonadotropin receptor): Familial peripheral male-limited precocious puberty (ORPHA:3000, frequent)
- PTPN6 (protein tyrosine phosphatase non-receptor type 6): Sweet syndrome (ORPHA:3243, frequent)
- ECM1 (extracellular matrix protein 1): Lipoid proteinosis (ORPHA:530, very frequent)
- MEFV (MEFV innate immunity regulator, pyrin): Sweet syndrome (ORPHA:3243, frequent); Behçet disease (ORPHA:117, frequent)
- ESR1 (estrogen receptor 1): Estrogen resistance syndrome (ORPHA:785, frequent); estrogen resistance syndrome (OMIM:615363, 1/1)
- PSMD12 (proteasome 26S subunit, non-ATPase 12): Stankiewicz-Isidor syndrome (OMIM:617516, 3/3)
- FAS (Fas cell surface death receptor): Behçet disease (ORPHA:117, frequent)
- XIAP (X-linked inhibitor of apoptosis): X-linked lymphoproliferative disease due to XIAP deficiency (OMIM:300635)
- GPR101 (G protein-coupled receptor 101): Acromegaly (ORPHA:963, occasional)
- ERAP1 (endoplasmic reticulum aminopeptidase 1): Behçet disease (ORPHA:117, frequent)
- TP53 (tumor protein p53): Cushing disease (ORPHA:96253, frequent)
- AIP (AHR interacting HSP90 co-chaperone): Acromegaly (ORPHA:963, occasional)
- ATRX (ATRX chromatin remodeler): Cushing disease (ORPHA:96253, frequent)
- FGFR2 (fibroblast growth factor receptor 2): Apert syndrome (OMIM:101200)

Further genes annotated to more specific terms (12):
GJB2, GJB6, HYOU1, IKBKB, KDF1, KRT5, NCSTN, POFUT1, POGLUT1, PSEN1, PSENEN, RBP4
